Organism: Homo sapiens
Source: Harmonizome dataset Klijn et al., Nat. Biotechnol., 2015 Cell Line Gene Expression Profiles
Set type: cell line
Association: gene-cell line associations by differential expression of gene across cell lines
Measurement: gene expression by RNA-seq

High expression (1640):
APBB3, DNAJC18, AMIGO1, APC, CCDC150, STAB2, ATXN7L2, CFAP70, GKAP1, LOC389765, PPM1E, TIAM2, ZFYVE9, CRACD, MATR3, RAP1GDS1, KLHL8, TTC14, RCOR2, PCED1A, SKIC3, PAXBP1, ESF1, B3GAT2, SHOX2,
REPS1, TIA1, ARHGAP42, RSRC2, ZNF333, MED12, MYO7A, PPFIA4, MFAP4, RBMX, RBFOX2, SNHG4, IFT172, HECW2, HEMK2, LOC100506114, SMAP1, NEDD1, CFAP61, HSPA6, DNAJB1, ADAM11, CIB2, ATP2A1, MTX3,
NHLH1, GPM6B, POTEKP, KLHL41, CEP85L, PAXBP1-AS1, TMEM74B, LOC100289092, PCBP4, SMIM8, SRRM1, USP46, JPH4, ATP11B, KDM1A, SNORD14E, RBFOX3, ACVR2A, CCNJ, PAQR3, TGIF2, PCBP1-AS1, STMN1, SNORA29, SHPRH,
SEPTIN8, CRYZL1, PLD6, SREK1, SNORA25, TRAP1, TTC28, WDR35, RPL5, PSMF1, FNDC5, FZD1, RBM39, HNRNPH3, RPL11, SMARCD1, ZNF280C, KCTD17, ZRANB2, PRPF39, DLG4, LDB3, GNAO1, PLIN5, RYR3,
MIR3917, PTBP2, AGTPBP1, SEMA6B, TCERG1, ZNF436-AS1, SCML1, SNORD14C, SCHIP1, IQCJ-SCHIP1, MYC, PPAT, ALMS1, PKP4, ITGB3BP, SNORA20, LUC7L3, SNORD14D, GCFC2, EML4, SMAD5, ZNF691, HDAC2, MBTD1, ICA1,
SRSF11, ZNF343, MYO6, CSNK2A1, THOC2, PRRT2, FUBP1, SNX18, SCAF4, TMCO6, CCDC112, SNORA8, SKP1, NPM3, RIMS3, NCOA6, TFAP4, TAF1, SYT2, SSH2, MACROD1, HNRNPDL, GPR62, SNORD5, LTN1,
TBX1, GMCL1, ZNF589, C20orf96, MTREX, CLK1, SLC25A27, OBI1, MYO15A, PDIK1L, DCP2, VASH2, TIAL1, UPF3B, MTHFD2, EPB41, LOC100507557, LAS1L, SCML2, EIF4A2, CCER2, CEP85, CCDC88A, CLHC1, KIF27,
HDAC6, PLCG1, PRXL2A, EIF2B3, CBS, ZNF276, CDKL3, LIG3, ABCA5, TXLNG, SMC6, CLCN5, TMEM181, MEX3B, KPNA5, MCM8, SNORD25, ZNF337, ATP1A3, PDE4C, RAVER2, ZNF558, KDM6B, VCF2, ANKRD13B,
BTAF1, SCD5, THBS3, CARMIL3, POLR3D, EFCAB7, CEP83, TBKBP1, PAN2, SETD4, HSF2, MAPK7, DSN1, HEATR5B, JMY, RPL3, PRPF40B, CDC7, RTN4RL2, MLF1, DDX10, LRRC40, FRMD3, TET1, TRMT6,
MPHOSPH9, CYB561D1, ASIC1, PTPRA, RPL26, THBS4, PRDM2, SNORD119, POLA1, YTHDC2, ZNF473, HSPH1, EIF3L, KCNAB3, DHX33, LOC100506985, GDF9, DNA2, FBXO10, LCORL, CEP290, CENPH, NAP1L1, MATCAP1, SYF2,
PLIN4, RCAN3, ARGLU1, PDHA1, RAC3, CSNK1G3, ZNF181, ZNF507, PHKA2, PHF20, TACC2, MACIR, HTATSF1, FARSB, MTF2, B4GALNT3, TMEFF1, SNORA18, POLR3F, SEMA6C, ZNF638, NHSL1, KCNE2, LRRC49, ERCC8,
VANGL2, OGA, ZNF449, LOC100653061, DYNC2H1, PNMA2, NBPF1, PPP1R27, CDK20, CRNKL1, TTC21B, RHBDL3, KHDRBS3, DCTN1, TMTC4, PAPSS1, PREX1, BTBD3, ZBED4, GLCCI1, VEPH1, PI4KAP1, SRSF1, DHX35, CACNA1H,
EIF4G3, SNORD6, MSANTD3-TMEFF1, INKA2, OTUD3, NUDT12, TRMT11, DDR2, GNL2, CEBPG, NT5C3B, HAUS5, CHD1, ZFP14, TRIM62, ZMYM2, LARS1, ACVR2B, FABP3, MEGF11, VPS8, RRP1B, PYGM, RNF214, IPO5,
TBP, CCDC14, LOC100506548, POGZ, TTI1, TNKS, LOC100128416, CEP120, LOC100288778, CEBPZ, LRIG2, LATS1, RSBN1, ATAD2B, ZNF248, SNHG1, SCAF8, SNORD56, LINC02210, DYNC2LI1, ARHGAP44, SOCS7, WDR19, WSB1, ELMOD2,
CACHD1, PHKA2-AS1, BOLA3-DT, SPAST, ATRX, KLHL15, PPM1L, ZNF362, GNL3, ZDHHC17, TLCD5, FOXO6, CAMLG, KIAA1958, CCT8, MEX3A, RSAD1, WASF1, TBC1D9, CASC3, SMA4, HSPA1B, HOMER1, USP16, CDK14,
WDR36, LOC150776, ARHGEF25, DOC2A, CDK8, TMEM145, MST1P2, ZRANB3, CACNA1A, AASS, PIGF, SCAMP1, PIBF1, DPH5, MGA, ZNF444, PJA1, TTBK2, MREG, CWC27, CTNNA1, E2F1, NKAIN1, INHBE, KIRREL2,
KIRREL3, KIF2A, PCMTD2, ZNF692, EPB41L4A-AS1, TMC2, DENND6A, FAM161A, CLCN4, ZNF232, TUT4, MSTO2P, MIR1304, ZNF266, RANBP17, GAL3ST3, DCAKD, TCEAL9, SNORA32, SNORD57, ANKHD1, TMEM132A, ABCC4, ZMYM4, MARCHF3,
GPC2, STK39, TMEM200B, AKT3, ARRB2, LYRM7, KHDRBS1, ALG13, MED14, FAM219A, ARB2A, SNORD80, IL17RD, CCSER2, SH3GLB1, RLIM, NCBP2, PLEKHM2, NT5M, KATNA1, CHD6, HOMER2, YJU2B, SNORD19, RYR1,
HPCA, QKI, PFDN4, ZNF420, ZNF678, TTC3, MTHFD1L, CNBD2, WDCP, TRIM66, ILF3, ATP11C, TAF1D, ZNF202, ZNF133, ZFP69B, FGGY, ELOA-AS1, IFT52, NAT9, SCMH1, ANKHD1-EIF4EBP3, SMARCAD1, HNRNPA1, PTPDC1,
XPOT, CENPK, LMOD1, R3HDM2, SUGP2, SLC12A5, PHF6, ZBTB21, FBXO45, FAM227A, SRSF7, TTYH2, HNRNPR, NSA2, KIF15, RAPSN, CEP95, JADE3, TECTA, NINL, ANKRD24, INSRR, DPY19L3, ZNF302, VPS16,
GEMIN8P4, NREP, NEURL4, FAM184A, SSBP3, FAN1, TJAP1, BRSK1, DYRK1A, USPL1, LOC100128288, GRIK1, TNPO1, GUSBP15, PFAS, NNAT, PPIEL, BRWD3, DCUN1D4, GJC1, CROCCP2, RHOT1, TCP1, WRN, C1orf21,
USP1, NONO, MACO1, SYNGAP1, RFC4, XRN2, RANGRF, CALM1, SPTBN2, MYH3, SEC63, PRP4K, PITHD1, PRKAB2, CCNY, FBL, BDP1, TAF1L, ESD, DZANK1, SNORA1, EIF2S2, PJA2, ZNF709, TLCD3B,
BRSK2, GRPEL2, MLLT10, LOC100270804, CCNI, PSMG1, PI4KAP2, ADNP, MYCL, DISC1, C17orf75, TMPRSS6, DDI2, STRN, KAT2A, AFAP1, NEB, RAD50, GPSM2, CHD7, TSEN15, BRWD1, FBXO5, HSPA12A, LRPPRC,
ZNF624, POLG2, TRMT61B, SPOCK2, SNORD73A, STX1B, SEPTIN6, RLF, ATAD5, SIX1, AIRIM, ALG9, ADAMTS13, NRXN2, FAF1, SNORD26, LINC00652, STAT5B, RPL35A, SMG7, RAD17, CPAP, ICAM5, SNORA21, NAA16,
ARG2, GRIN3A, ZBTB26, MDGA1, SNORA70, GOLGA4, C9orf72, ARL10, ENO3, RAPGEF5, ST7L, KIF3A, ZNF358, DTD1, TMEM183A, TMEM231, AARSD1, RABL2B, CCNB1IP1, TMOD2, MORN4, PAX6, RABGGTB, UFSP2, AK9,
SMAD9, NACA, PTCH2, GABPA, JAM3, TPP2, LEAP2, ZEB1, LOC401127, UNC119, DPH2, PRRC1, STARD9, DHX57, ZFAS1, KCNIP2, PNN, KRABD2, C1QTNF3, RBM26, TRIM23, RFX3, CENPV, SLC19A2, MXI1,
CLNS1A, ZNF81, ODAD4, SGCB, ADPRM, TRIT1, TADA1, KBTBD6, SLC13A3, SNORA51, WDR43, ZBTB18, NEO1, SMARCC1, BLMH, SCAPER, LOC389831, GOLGA8A, LOC100129215, CTPS2, KCTD12, TMEM169, ZBTB12, YPEL2, HEMK1,
ENTPD1, MAST1, ZRANB2-AS1, LRRC37A6P, DDX20, RIOK2, CETN3, ASIP, MPST, TAB2, HDAC5, RASL11B, TBCA, CLIP3, LOC100506276, ACTR5, ZSWIM7, SMIM26, GPALPP1, FNDC8, IARS1, MSANTD4, CPSF3, TRIM45, GOLGA8B,
FBXO42, ARF2P, INTS2, CFDP1, CDK5RAP3, RPS27, EEF2, TCF12, ELAVL1, PUM1, MIR2277, USP9X, RTN4R, SSC4D, FAM76B, AMOT, CRHR1, TBC1D32, PWWP2A, EIF3A, CROCCP3, WDR27, HESX1, PRPF38B, MSI1,
TMEM97, EIF1AX, PIAS4, SACS, WFDC21P, NAPB, ASB3, CCDC7, ZNF594, LOC729088, RAB3A, TRMT13, ZNF516, NR2C1, RGS16, ADAT2, SLC25A35, ZBTB39, EXOSC5, SKOR1, SNORD10, GPATCH8, SPINDOC, ZNF177, OSBPL8,
GPR75-ASB3, CCDC148, BTF3, AUNIP, ZNF738, KIF17, PARP6, SNORD58B, ZNF566, CCDC28A, GART, RABL2A, PRPH, SNORD38A, ZNF510, ATP6AP1L, GET1, MT-TF, NUP58, RFXAP, SNORD47, RGS10, ZNF146, ZBTB40, OGT,
HK2, DR1, PPIP5K2, ABCB7, SNORD38B, ZNF493, MORC3, ZNF664, FBLN1, USP13, MAP1B, NGFR, SETDB1, RSF1, LOC100506257, NCAPG, VWCE, KCNIP2-AS1, RBBP4, KCNC4, BCLAF1, CFAP97, TUBB2B, ZBED8, GPSM1,
CAVIN4, CTDSPL2, ARID1A, TMEM232, KNTC1, NOP53, RASL10B, DNAJB5, FANCE, CREBZF, SNORA4, HIC2, FAM184B, NR6A1, ARHGAP33, SNORD35B, ATP6V1G2, PNCK, UBXN7, RPGR, PPIL4, ZNF559-ZNF177, RPS8, MAP3K4, TSNAXIP1,
TPT1-AS1, SNORD79, ARMCX5-GPRASP2, RPL4, MIR186, QTRT1, MTCL3, ZFP1, FCHSD2, NRIP1, FOXJ3, ZNF428, TEX14, CDK5R1, EIF4ENIF1, ECSIT, POLD3, ZNF445, RPL23, MIR641, LANCL1, HNRNPA0, KAT14, KANSL1, TPSG1,
CIART, RABEP1, HES6, CORO2A, TFB1M, TCF4, PMS1, ACBD6, ZFHX2, STAG2, AGO4, SNORA63, SNRPB2, SNORD97, WDR11, DNMT3A, SNORD89, LDAH, EMILIN3, DOCK6, CELSR3, CSNK1E, RAD51L3-RFFL, STARD4-AS1, SNORD87,
AMZ2P1, KCTD3, RALGDS, AASDHPPT, SRSF10, NANP, VAPB, RHBDD1, MAP7D2, ZNF280D, ZNF385C, SCIMP, MCMBP, ZGLP1, SPEN-AS1, RPS23, BCL7A, SNORD36B, KMT2A, SNORA67, CLCC1, CACNB2, RPS11, MAPT, MIER3,
OLA1, OSER1-DT, RNF157, USP11, ATP8A1, RGL4, ZKSCAN2, FRS3, TAFAZZIN, SNORD54, WDR48, SMARCE1, URB1, ATP5PO, GTPBP3, GPRASP2, POU2F1, BACH2, CRLS1, FBRSL1, BDNF, STAMBP, MKS1, ITGA9, GAREM2,
GINS1, SNORA81, TIMM44, SNHG3, ARHGEF17, SPAG9, ZNF292, TMCC2, SUPT20H, ZNF182, ZNF571, KIF5A, NUDT3, WASHC1, GAS5, HACE1, LPAR2, SS18L1, ZNF254, SPEN, TET3, NAA25, RPS4X, ZBTB35, CCDC74A,
PNISR, SEC16B, EYA3, PEAK1, FANCA, NOP56, SLC12A7, SATB1, KCNH4, HERC2P10, AUP1, SLC2A4, U2AF1, AHCYL2, RPGRIP1L, BSN, BBS7, MRPL30, MTMR4, PRR3, KLF12, RAB26, RPL27, ZFR, ZNF251,
ECT2L, ZNF286A, XRCC5, SYP, PIK3C2B, CCNT2, MDN1, MNS1, LOC100506679, SNRNP27, ZNF644, ZNF567, RFFL, HP1BP3, ZNF639, CACNA2D2, VAMP2, DYDC2, ARRDC3, APOO, CEP68, MTURN, SMC3, TRIM36, THAP9-AS1,
HINFP, ZNF529, SLC25A53, HSD11B1L, SNHG29, IPO7, SRRM5, NDUFAF7, KIZ, ALDH7A1, LOC100130950, RPL13, NDRG3, TMEM237, MCM3AP, THAP9, ONECUT2, TAOK1, EXOC3L1, IGDCC4, SLU7, MIR4793, FER, KLHL23, GLUD1,
TSPAN7, ANKRD46, TOMM20, FMNL3, TUBE1, GRIP1, PDXP, PHOSPHO2-KLHL23, SHLD2, SNORD18C, KIF1B, CDCA7, SNORA40, TCEANC, MIR9-3HG, UBA2, SECISBP2, ARL5B, USP31, GNAZ, CLGN, SCARNA15, ZNF141, OPA1, CHAF1A,
CASK, STAC3, SNORD27, DEPDC4, SEPTIN3, ARID1B, SPTBN4, TMTC2, EIF1, MTFR1L, PDK1, ENTPD1-AS1, ZNF462, HCN3, FAM120C, SKP2, PAPOLG, ANK2, SETD5, CTSF, ASNS, RIOX2, SLC35A1, RAPGEF6, ZFTA,
LOC100507053, MIR1248, MYADML2, DNAJC24, ZFP30, BTF3L4, ITIH4, HNRNPA3, PTPRS, HEATR6, ERI3, SESTD1, GRIK5, TIMM50, SLIT1, KYAT1, CHN1, KSR1, MOB3B, HNRNPLL, PACC1, MSTO1, STXBP4, REEP2, LRFN1,
THYN1, CAMKMT, MRPL39, LOC100507599, RACK1, NUF2, PGAP1, SLC25A14, SLC25A36, ORC3, LOC100507656, ZNF783, TNPO2, ADGRG2, N4BP2L2, MTA1, STRN4, LINC03124, XPO5, TULP4, SLC17A7, DIS3, ABCC5, LSM14B, TBC1D4,
HMGN1, GDAP1, KMT2B, CCNL2, COL27A1, STOM, OSBPL6, TIPRL, SOX12, ST7, C1orf54, ELOA, LRRC37A2, RBM17, LMO4, GUSBP1, PTAR1, ZNF573, ADGRB2, RPS19, NPPA, AMER1, LOC731605, WDR3, ZNF121,
PHF8, DDX50, POLI, MRPS31, MUTYH, ATL2, CRNDE, ZNF562, ZNF84, YEATS2, DENND4B, ADSL, PDCD2, MRPL19, COLGALT2, PRRC2C, DHPS, SUZ12P1, DCUN1D2, CCDC92, PASK, HSPA9, TGFB3, ATF5, EZH1,
LOC100293704, SMAD5-AS1, POLR3C, PIP4K2B, VARS2, ACP1, ENAH, PPP4R4, AHCY, MEF2B, SRSF4, C21orf91, FHL1, LOC728715, GNRHR2, LONP1, LOC100507460, PKD1, APOBEC2, PPOX, USP21, DCAF17, MIR4737, FOXO3B, ZNF605,
SNORD94, ZNF565, NKD2, MIB1, DDX11-AS1, DPF1, KANK3, DROSHA, GDF1, INTU, EIF1B, LYRM4, LRRC20, BOC, CLIC4, ZNF830, NDUFS4, ZNF286B, ACTR3B, CLK2, TGFBR1, ZNF627, KMT5B, IDH3B, GRB10,
ATM, ARID3B, ARHGEF7, JARID2, SERBP1, DIMT1, LENG8, PDZD4, PROSER1, RAP2A, CPT1B, PTDSS2, DLL3, CASP8AP2, CERS1, SNORD110, DIP2A, TMEM170B, CLASP2, TTN, TAF1A-AS1, NRSN2-AS1, DERL3, FOXO4, TET2,
HS2ST1, MCM3AP-AS1, ZNF483, EDRF1, PER1, SLC25A25-AS1, SYNC, TUBGCP3, PDCD4-AS1, RAB11FIP4, TXNDC16, SCLY, SASS6, PKD1P1, ULK2, DYM, FOXK2, RAB11FIP2, SNORD46, MSH2, TEX9, MAK16, CBFA2T2, FOXN2, LGALSL,
PARP8, GLOD4, PIGU, ARL15, PIGL, FAM234B, ZMYND8, IFT20, SAXO6, PMEL, CCNB3, ALDH18A1, USP48, SNORD28, PREPL, MRPS14, AKAP12, FKBP7, NFIA, KIF16B, TIAM1, MIR3153, GARNL3, SEPTIN5, RUNDC3A,
DKC1, PLEKHG4, RNF138, ZNF74, RNF157-AS1, GSTA4, MIR17HG, PHF3, SNORD36C, CSNK2A3, GORAB, STX2, EZH2, DANCR, SMS, CDC23, SARM1, FXR1, ZNF451, TCFL5, SLC7A1, NUP155, MAST2, TBPL1, TUBB3,
IL17D, DCHS1, CHRNB2, GTPBP1, SLC38A9, XPO7, SEPT5-GP1BB, MMGT1, WDR70, MIR7-1, DTNB, DPF2, MAPDA, GUSBP11, TMEM161A, RFX7, UBTD2, RPL31, PDS5B, ZNF875, PUM2, GSDMB, DONSON, PSD, LOC100506127,
NDUFAF5, SNORA26, KIDINS220, PATZ1, PFDN2, DCTN4, CELF3, OGFRL1, ZNF397, MUSTN1, TP53BP2, GPBP1, GAS5-AS1, NDUFAF2, ST7-OT4, TUBA1A, SCARNA13, PIANP, ZDHHC18, MPHOSPH10, RUFY3, ZNF844, UBE2D2, HSF4, MIAT,
NAIP, IFT88, SNORD4B, GLMN, SYN1, SEPTIN4, CEP44, MIR4751, CPLANE1, CEP152, FLJ37201, TIGD1, TMEM94, DET1, SARS1, LYSMD1, SRPK3, ZFAT, C14orf93, ZNHIT3, KIFAP3, EXOC2, CPT1C, NSMCE4A, RSL24D1,
S100PBP, SINHCAF, ZNF19, ZFYVE16, TTC31, APPBP2, BCOR, CHD4, NKRF, ARHGAP32, RPL38, MRPS27, BEX3, FAM228B, EPCIP-AS1, SNORA56, SNORD49B, RPS25, USP2-AS1, AGAP3, EIF3E, C1orf162, MVB12B, LETMD1, RPL37,
DLGAP3, CWF19L2, RPAIN, SFSWAP, SLC25A15, LOC256880, SNORA60, GRAMD1A, SNORA69, CCDC82, BICD1, RPS3, ELP2, IKZF5, UNC79, BOD1, ATP2B1, ZNF236, BBS2, LOC339666, ZBTB34, DNAJC12, RALGAPB, SCARNA2, TTC7B,
SNORD19B, KHDC4, RPL37A, METTL3, TSNAX-DISC1, MAPRE1, RCBTB1, SLC4A5, PMAIP1, MN1, ACAT1, RPS3A, ERMAP, DNM3, CERS6, C5orf24, MTSS2, SSX2IP, RTN3, NKAPD1, GFM2, ASPRV1, SIRT1, ACTMAP, PFKFB1,
CDC25A, GNG4, VPS54, ZNF607, LMNB1, UFM1, SNORD50A, H1-0, SH3PXD2A, GNA13, MRTO4, NIM1K, RWDD3, ASS1, TTLL9, URI1, NCS1, GDI1, INO80B, COL2A1, RSRP1, GIN1, MIOS, SIKE1, THUMPD2,
HERC1, RNF130, LINC00471, ZNF836, LOC100506538, N4BP2, MB21D2, ZNF426, TSHZ1, PCIF1, TTC23L, CHSY1, UQCC1, MAP2K5, ADGRA3, RGMB, PDE7A, GEMIN2, TAF9B, RPS6KL1, SNHG12, POLR1HASP, KALRN, CFAP210, EML6,
LRIG3, TSPAN9, TRAF3IP2-AS1, GPR161, PSIP1, SEC31B, IMPACT, ZNF461, MEAF6, BLCAP, RPRD1A, CCDC39, PAIP2, RTN2, DYRK2, SNORD32A, TAB1, ORMDL3, CDKL5, MAPK8IP1, FADS1, GON4L, MIR1279, SVBP, CHRD,
CTNNBL1, INO80B-WBP1, MED1, UBE3D, MFNG, TOP3B, VBP1, ZCCHC10, CFL1P1, GGT7, HSDL2-AS1, PYCR1, CLN8, PPWD1, ANKRD36C, TRDMT1, TADA2A, ASTN2, NAE1, ZNF23, SIMC1, ZNF561, PIDD1, SRSF6, ZNF876P,
EFNA5, LTV1, DAAM1, PLEKHA8, RIF1, ZNF608, WBP1, LOC100506124, COPS2, CEP295, GRK5, ARHGEF2, TMEM88, MIS18A, GREB1, GATAD2A, PLCB4, TBC1D5, MAPK12, CCDC66, FUZ, KPTN, DVL3, MYEF2, ODC1,
SELENOI, FAM219B, YPEL1, BRD8, CAMSAP1, ZNF512, YWHAE, ANKRD49, LOC100506235, SMG7-AS1, TTLL7, MAPRE2, RFTN1, GXYLT2, RNPC3, GRK4, DDHD2, TARS1, TTLL1, SNORD76, FASTKD3, DVL2, MAML3, ROBO3, ERMARD,
CDK10, EMC1, PDP2, WTAP, GNB3, THSD1P1, ZBTB37, PROCA1, TOP3A, SMARCB1, FAM193B, LSM14A, ACAP3, EIF4B, AK2

Gene set: NCI-H847
disease: carcinoma; classic small cell lung cancer (lung primary) (Cell Line Ontology, CLO_0008123)
